Organism: Saccharomyces cerevisiae S288C
Source: Alliance of Genome Resources disease annotations
Evidence codes: IEA electronic annotation

Associated genes (1):
- MLC1 (Mlc1p): implicated via orthology, IEA based on MYL3 (Hsa)

Disease: hypertrophic cardiomyopathy 8
A familial hypertrophic cardiomyopathy that has material basis in homozygous or heterozygous mutation in the MYL3 gene.
Identifier: DOID:0110314
Synonyms: cardiomyopathy, familial hypertrophic, 8; cardiomyopathy hypertrophic mid-left ventricular chamber type 1; CMH8
Parent terms: is a familial hypertrophic cardiomyopathy
